C9orf72 (Homo sapiens): relations recorded in curated interaction databases

C9orf72 interacts with ANKHD1 (IntAct) [PMID 29950492]; APP (BioGRID) [PMID 21832049]; ATG101 (BioGRID) [PMID 27617292, 30669939]; ATG13 (IntAct/BioGRID) [PMID 27334615, 27617292, 29950492, 30669939]; ATG16L1 (BioGRID) [PMID 37689310]; AZI2 (BioGRID) [PMID 27103069]; BOP1 (IntAct) [PMID 29950492]; BTBD10 (IntAct) [PMID 29950492]; BTF3 (IntAct) [PMID 29950492]; CANX (IntAct/BioGRID) [PMID 29568061]; CCDC6 (BioGRID) [PMID 35384245]; CHD2 (IntAct) [PMID 29950492]; CLTA (IntAct) [PMID 29950492]; COIL (IntAct/BioGRID) [PMID 32296183]; COX14 (IntAct/BioGRID) [PMID 29568061]; CRX (IntAct/BioGRID) [PMID 25416956]; DCTN3 (IntAct) [PMID 29950492]; DNAH7 (IntAct) [PMID 27103069]; DNAJC1 (BioGRID) [PMID 33957083]; DNAJC25 (BioGRID) [PMID 33957083]; EIF2B2 (IntAct/BioGRID) [PMID 21516116, 25416956, 32296183]; ELAVL1 (BioGRID) [PMID 19322201]; EMD (BioGRID) [PMID 34079125]; EPHA8 (IntAct/BioGRID) [PMID 35384245]; ERBB2 (IntAct) [PMID 29950492].
C9orf72 interacts with ESRP2 (IntAct) [PMID 29950492]; EXD2 (BioGRID) [PMID 32877691]; FAM90A1 (IntAct) [PMID 35016035]; FIS1 (BioGRID) [PMID 32877691]; FKBP8 (BioGRID) [PMID 32877691]; FURIN (BioGRID) [PMID 34709727]; FUS (IntAct) [PMID 29950492]; HMG20A (IntAct/BioGRID) [PMID 32296183]; HNRNPH3 (IntAct) [PMID 29950492]; IARS1 (BioGRID) [PMID 30669939]; IFITM1 (BioGRID) [PMID 34709727]; IFITM3 (BioGRID) [PMID 34709727]; KCNK3 (IntAct) [PMID 36012204]; LAMP2 (BioGRID) [PMID 34079125]; LAMTOR1 (BioGRID) [PMID 34079125]; LSM5 (IntAct) [PMID 29950492]; MAP1LC3B (IntAct) [PMID 27103069]; MAPKAP1 (IntAct) [PMID 29950492]; MARCHF5 (BioGRID) [PMID 32877691]; MAVS (BioGRID) [PMID 32877691]; MED11 (IntAct) [PMID 29950492]; MFN2 (BioGRID) [PMID 32877691]; MMS19 (BioGRID) [PMID 22678362]; MRPS12 (IntAct) [PMID 29950492]; MSN (IntAct) [PMID 29950492].
C9orf72 interacts with MTCH1 (BioGRID) [PMID 32877691]; MTCH2 (BioGRID) [PMID 32877691]; NMI (IntAct/BioGRID) [PMID 25416956]; OCIAD1 (BioGRID) [PMID 32877691]; OTULINL (BioGRID) [PMID 31056421]; PCM1 (BioGRID) [PMID 35384245]; PKP3 (IntAct) [PMID 29950492]; PLGRKT (IntAct) [PMID 29568061]; POP7 (IntAct/BioGRID) [PMID 32296183]; PRKN (BioGRID) [PMID 35256949, 35509820]; PSMC4 (IntAct) [PMID 27103069]; PSPC1 (IntAct) [PMID 29950492]; PTPN1 (BioGRID) [PMID 32877691]; PTRH2 (BioGRID) [PMID 29568061]; PWP1 (IntAct) [PMID 29950492]; RAB12 (BioGRID) [PMID 27103069]; RAB1A (IntAct) [PMID 27334615]; RAB25 (BioGRID) [PMID 27103069]; RAB33A (BioGRID) [PMID 27103069]; RAB35 (BioGRID) [PMID 34079125]; RAB38 (BioGRID) [PMID 27103069]; RAB39A (BioGRID) [PMID 27103069]; RAB39B (IntAct/BioGRID) [PMID 27103069, 27617292]; RAB6A (BioGRID) [PMID 27103069]; RAB7A (BioGRID) [PMID 34432599].
C9orf72 interacts with RAB8A (IntAct/BioGRID) [PMID 27103069]; RAB8B (BioGRID) [PMID 27103069]; RAB9A (IntAct/BioGRID) [PMID 29568061, 34079125]; RABIF (IntAct) [PMID 27103069]; RB1CC1 (IntAct/BioGRID) [PMID 20562859, 27334615, 29950492, 30669939, 34226595]; REL (IntAct/BioGRID) [PMID 25416956]; RET (IntAct/BioGRID) [PMID 35384245]; RHOA (BioGRID) [PMID 31871319]; RHOG (BioGRID) [PMID 31871319]; RHOQ (BioGRID) [PMID 31871319]; RHOT2 (BioGRID) [PMID 32877691]; RMDN3 (BioGRID) [PMID 32877691]; RPAP1 (IntAct) [PMID 29950492]; RPL39 (IntAct) [PMID 29950492]; RPLP0 (IntAct) [PMID 29950492]; RPS29 (IntAct) [PMID 29950492]; RUNX1T1 (IntAct) [PMID 29950492]; SEC63 (BioGRID) [PMID 33957083]; SKP1 (IntAct) [PMID 29950492]; SLC25A46 (BioGRID) [PMID 32877691]; SMCR8 (IntAct/BioGRID) [PMID 27103069, 27107012, 27617292, 29950492, 30669939, 32296183 and 1 more]; SMN1 (BioGRID) [PMID 30165668]; SMN2 (BioGRID) [PMID 30165668]; SNRPD1 (IntAct) [PMID 29950492]; SRPK1 (IntAct/BioGRID) [PMID 23602568].
C9orf72 interacts with ST7 (BioGRID) [PMID 29395067]; STING1 (IntAct) [PMID 27103069]; SYN3 (BioGRID) [PMID 32296183]; TANK (BioGRID) [PMID 27103069]; TBK1 (IntAct) [PMID 27103069]; TBKBP1 (BioGRID) [PMID 27103069]; TGOLN2 (IntAct/BioGRID) [PMID 29568061]; TOMM20 (IntAct/BioGRID) [PMID 29568061]; TOMM22 (IntAct/BioGRID) [PMID 29568061]; TRIM73 (BioGRID) [PMID 32296183]; TRIM74 (IntAct) [PMID 32296183]; TSPYL5 (IntAct) [PMID 29950492]; UBA52 (IntAct) [PMID 29950492]; ULK1 (IntAct/BioGRID) [PMID 27103069, 27334615, 27617292, 29950492, 30669939]; VCL (BioGRID) [PMID 34079125]; VRTN (IntAct/BioGRID) [PMID 32296183]; WDR41 (IntAct/BioGRID) [PMID 27103069, 27617292, 29950492, 30669939, 33961781]; ZKSCAN7 (IntAct) [PMID 29950492]; ZNF256 (IntAct) [PMID 29950492]; ZNF300 (IntAct) [PMID 29950492]; ZNF567 (IntAct) [PMID 29950492]; ZNF646 (IntAct) [PMID 29950492].
C9orf72 is in a complex with ATG101 (CORUM) [PMID 27193190]; ATG13 (CORUM) [PMID 27193190]; RB1CC1 (CORUM) [PMID 27193190]; SMCR8 (IntAct/CORUM) [PMID 14681455, 27193190]; ULK1 (CORUM) [PMID 27193190]; WDR41 (IntAct/CORUM) [PMID 14681455, 27193190].